ANKRD44 (Homo sapiens): relations recorded in curated interaction databases

ANKRD44 interacts with ADAT3 (BioGRID) [PMID 33961781]; ANKFY1 (BioGRID) [PMID 26186194]; ANKRD28 (IntAct/BioGRID) [PMID 24255178, 26186194, 28514442, 33961781, 35271311]; ANKRD52 (HPRD) [PMID 18186651]; ARRB1 (BioGRID) [PMID 33961781]; ATG16L1 (BioGRID) [PMID 30196744]; BRCA1 (BioGRID) [PMID 22990118]; CDC14B (BioGRID) [PMID 33961781]; CDKN2C (IntAct/BioGRID) [PMID 26186194, 28514442, 33961781]; CRYAA (BioGRID) [PMID 24453475]; CTCFL (BioGRID) [PMID 33961781]; DIPK1A (BioGRID) [PMID 33961781]; DONSON (BioGRID) [PMID 28191891]; ENTPD1 (BioGRID) [PMID 33961781]; FGF14 (BioGRID) [PMID 33961781]; FPR1 (BioGRID) [PMID 33961781]; HIF1AN (IntAct/BioGRID) [PMID 26186194, 26972000, 28514442, 33961781]; HNRNPL (BioGRID) [PMID 28611215]; HSPA1A (BioGRID) [PMID 33961781]; HSPA1B (BioGRID) [PMID 33961781]; HSPA7 (BioGRID) [PMID 33961781]; HSPB1 (IntAct) [PMID 32814053]; KRTAP4-12 (IntAct) [PMID 25416956]; MOB1A (IntAct/BioGRID) [PMID 24255178, 37536630]; MRNIP (BioGRID) [PMID 33961781].
ANKRD44 interacts with MTCL1 (IntAct/BioGRID) [PMID 26186194, 28514442, 33961781]; MTX2 (HPRD) [PMID 18186651]; NOTCH1 (IntAct/BioGRID) [PMID 26186194, 28514442, 33961781]; NOTCH2 (IntAct/BioGRID) [PMID 26186194, 28514442, 33961781]; NOTCH3 (IntAct/BioGRID) [PMID 26186194, 28514442, 33961781]; NPTN (BioGRID) [PMID 33961781]; NTRK1 (BioGRID) [PMID 25921289]; NXF1 (BioGRID) [PMID 22658674]; PLK1 (IntAct/BioGRID) [PMID 19596235]; PLK2 (IntAct/BioGRID) [PMID 26186194, 28514442, 33961781]; PPP6C (IntAct/BioGRID/HPRD) [PMID 18186651, 21187329, 24255178, 26186194, 28330616, 28514442 and 1 more]; PPP6R1 (IntAct/BioGRID) [PMID 18186651, 24255178, 26186194, 28514442, 33961781, 35271311]; PPP6R2 (IntAct/BioGRID) [PMID 24255178, 26186194, 28514442, 33961781]; PPP6R3 (IntAct/BioGRID) [PMID 24255178, 26186194, 28514442, 33961781]; PRPSAP1 (BioGRID) [PMID 33961781]; PXK (BioGRID) [PMID 33961781]; RAB40C (BioGRID) [PMID 35512830]; RNF11 (IntAct) [PMID 32814053]; RYBP (IntAct) [PMID 34316702]; SLC35G1 (BioGRID) [PMID 33961781]; SMARCAL1 (BioGRID) [PMID 33961781]; SUN2 (BioGRID) [PMID 33961781]; TRIM67 (BioGRID) [PMID 36215168]; TRMT2A (IntAct/BioGRID) [PMID 28514442, 33961781]; USP10 (IntAct/BioGRID) [PMID 28514442, 29395067, 33961781].
ANKRD44 interacts with USP6 (IntAct/BioGRID/HPRD) [PMID 16555005]; VIRMA (BioGRID) [PMID 29507755]; WFS1 (IntAct) [PMID 32814053]; WWP2 (IntAct/BioGRID) [PMID 25416956, 31515488]; ZNRF2 (BioGRID) [PMID 33961781].